Organism: Homo sapiens
Source: Enrichr library PhenGenI Association 2021
Set type: genes mapped to variants associated with a trait
Resource: https://www.ncbi.nlm.nih.gov/gap/phegeni

Genes (2755):
AJAP1, MAP3K9, REXO6P, HEY1, LINC00571, MSX1, KRT18P33, RPL23AP6, SDK1, SLC1A6, MTAP, LINC00327, SLC39A12, PRKD1, LRAT, QKI, LINC00939, SAFB, GEMIN8P1, FGFR3P2, PCDHA7, GBE1, RNA5SP93, PTPRU, RPL13AP15,
MNS1, COLEC10, TMEM132D, RPS27AP8, RPL21P35, HIGD1AP18, UVSSA, LOC101927066, LIG4, LGI4, FBXL13, TMOD3, SCGB2B3P, MIR4447, LZTS1-AS1, FLJ45079, BARHL2, GRB10, CASC17, CDC50CP, MON1B, PLA2G4B, MAGI2, JAZF1-AS1, RPS20P1,
CPEB2, FBXL17, RASGRP3, RPL29P17, C1orf94, THSD4, SPATA13, MIR5194, ANGPT1, LIPC, KLF3-AS1, CTBP2, SCFD1, LINC01947, OR52B6, TYW3, TEKT3, TRMT44, RBMX2P2, LOC339298, STXBP3, TTC4P1, CADM2-AS2, THEM4, ANXA2R,
RB1CC1, FGF1, EEF2K, EIF2S2P7, OTUD3, CDCA2, SRGAP1, PDCL3, MTX3, CREBL2, COX6CP6, MTUS2, RPS26P39, LOC101928667, HMGN1P19, OTOL1, ASIC2, EVL, CSN3, RBMS3, OR51H1, CUL9, LOC101929625, RNY5P4, FURIN,
ACSM3, CYP1A2, PTMAP8, ECI2, ZNF761, SMUG1P1, CCDC91, DSC3, WHSC1L2P, MBP, SLC1A3, PTGFR, BPIFA3, SLC35F1, CCNG1, ZNF639, RPL7P6, NAV1, ZNF350, GUCY2D, MIR4458HG, NIPAL2, RPL13AP22, SCUBE2, LOC401287,
ZKSCAN7P1, CAST, FLJ13224, RPLP0P9, HMGN2P11, FRY, ZNF831, UBE2R2-AS1, GRM7-AS3, LRRIQ3, FNIP1, GXYLT1, TBX18, ERP27, FOXP2, EBF2, ZMYND15, RBPJ, OR51H2P, TOMM5, NAGLU, PNPT1, CYMP, PNLIPRP1, WNT7A,
MEF2C, TNFSF8, GLRA3, SYNE1, CAPZA3, MCTP2, SCHLAP1, DYNAP, YWHAEP5, LDHBP3, MYO9A, SKAP2, CNTN4, ENTREP2, IGFN1, MIR4719, ERO1B, LPL, NEGR1, RBM20, RBMS3-AS3, RPS4XP9, PPCDC, LINC00539, RPL18P7,
GSTO3P, TNFRSF10B, SPSB1, NATD1, RBAKDN, ECRG4, THBS1, HTR2A-AS1, RPS15P2, ISCA1P6, LINC02903, LGI1, PPIP5K2, CYYR1-AS1, MESD, BMP7, WDR44, PGAM1P1, LOC101928714, ERAP2, ARMC3, SMOC2, CDADC1, FTH1P3, TMPRSS2,
OR4K2, PXDNL, FRMD4B, TOX, KHDRBS2, CD47, TTC27, SYF2P1, KICS2, UGT2A3, MIR2467, LINC01182, ANK2, ALDH3B1, PCDHA5, ASAP3, ETAA1, ZNF667-AS1, CSNK1E, DNAJA1P5, EEF1A1P15, STUM, SEC14L3, CCSER1, RYR2,
GUCY1A1, LAMA2, FAH, USP12PX, POM121L12, ITPK1, CCT6B, MED13L, C2CD2L, APOC1, HTR3A, ALG1L1P, ADAM1B, RPL32P14, ADGRE3, GAP43, PNPLA10P, RPL3P11, LOC101928459, APOA5, LINC01122, HAUS4P1, HIPK3, ZNF441, GOLGA7B-DT,
TTC29, SV2C, EIF4EP1, TUSC1, RPL21P72, UBE2V2P3, RNY4P16, REG3A, LINC00615, CLEC12B, SLC24A3, KCNS2, MDGA2, LINC01020, RNA5SP114, LMO7DN, WWC2, TTN-AS1, BTNL2, SINHCAF, TRIO, SH3TC2, SPTLC2, XKR4, SAXO6,
HMGN2P28, MIR887, PVT1, LINC00276, LOC101927081, COL9A2, LINC01029, OR5H3P, TRPC4, RBM22P12, ZFHX3, FRMPD1, PPIGP1, HSPA8P12, LOC101927845, CCDC88A, RNA5SP208, HIF1A, LOC100144595, MIR5680, DOCK4, LINC01254, AGBL1, TRAFD1, RNA5SP299,
ATP6V1G1P7, RPS15AP15, SOX13, FAM13A, LMF2, STXBP6, MAMDC2, SAMD12, TOMM22P4, PALD1, ATP2B1, H1-6, ERCC6L2, TMEM72-AS1, PRDM1, MOV10, ARHGAP5-AS1, ABCC13, FNBP1P2, HNRNPA1P31, CHODL, LINC00670, RPL7P23, SNORD3P3, ITGA11,
LSP1P3, KCNIP2-AS1, ASB3, TCP1P1, RPS26P10, CYLC2, LINC01095, CTAGE12P, TMEM117, SOST, KLRF1, CBX3P1, ASAP1, MIR663A, BRD2, ACTL8, RPL7AP72, OR1E2, RSL24D1P7, ORC5, SELENOF, LOC648987, C6orf118, KCNAB3, CACYBPP2,
NEK4P1, MCMBP, MYCN, EYA1, NCKAP5, RPL18P1, ARHGAP10, TEX2, LYPD6B, FTMT, ANKRD1, TOMM22P6, ENAH, CNNM2, SEMA3A, SLC17A7, KMT2A, CD69, PIAS1, KIAA1614, RNA5SP487, CDH20, TFB1M, PDXK, LOC101927284,
ENPP6, MIR1263, SMIM2-AS1, PCNT, TRBV25OR9-2, SALL4P1, ST3GAL1, PBX3, TBC1D22B, CHRM5, MIR8068, HSP90AA4P, TBX22, GPR101, CNN2P6, SNX19, NKX3-1, PLEKHJ1, CLK3P1, DLGAP5, ARL6IP1P3, GIMAP8, CHCHD2P10, ADGRF5, MTND1P24,
LINC00929, PGAP4, CD36, PRDM9, RAB11B, PDLIM3, MTHFR, ARHGAP42, DMAC1, CRBN, RPL6P5, NXPE2, GPX1P2, PCDHA3, SPOPL, LINC00616, SDC4P, BCL3, DPYD, FGF18, BAZ2A, PDCD1LG2, ZNF485, SPTLC3, TMEM215,
PABPC1P11, PPARGC1A, ADAMTS8, ACAA2, ATP2B2, SUMF1, BUD13, SUMO2P2, RPL12P40, PRUNE2, SERPINA11, LOC102723994, CTNNA2, CPB1, PPP4R1L, AK1, ZNF253, KIAA0825, NFATC2, RPL21P7, MIOX, CISD1P1, PIK3R4, VN1R29P, LINC01142,
LSM1P1, LINC00700, ALOX5, TMEM89, NAF1, HNF4GP1, SLC26A4, PCDHA6, ID4, BZW1P1, PRKG1, LINC00578, PCDH8, CAND1.11, PHACTR3, DIRAS2, ACTR6P1, ALCAM, RPS24P4, CNR1, OR4K4P, WASF5P, GNG5P5, TRAPPC2P2, MESTP4,
VSX2, RSL24D1P10, RGS2, GAPDHP71, SENP2, SHLD1, RPL36AP30, P3H2, ARSB, LRP1B, RPS6P22, ADAM12, HERC2P6, MIR924HG, MGP, OR2C1, CRNN, SNTG2, CACNA1D, CNTNAP5, EGFLAM-AS4, LUZP2, ERG, APCDD1, DUTP6,
GLRXP3, SCARF1, LINC02915, MACIR, MYO1E, BCAS4, GAB1, VEZF1P1, MIR5580, C7orf25, ACBD4, SORCS1, METTL25, LINC01446, GABBR2, RPL6P14, RAET1G, FSTL5, KRT26, LOC100129175, GAPDHP24, PCAT18, RNY4P18, LOC102724434, R3HDM2P2,
GPIHBP1, GPR35, RPL6P29, ANKRD50, MIPEPP3, NRP1, ATP7BP1, IL22, PGBD4P6, PTCD1, INTS9, PGAM1P12, GRIFIN, DYNLRB2, SLC35B4, SAMD5, SLC35F3, LAIR2, FRMPD4, PRSS3, GNPATP, FBXL22, NEDD8, PDE4B, SGO1,
ISX, ZNF462, HCG27, CCT6P5, HDAC9, FAM110B, DUSP10, BBS9, GPC6, RPL6P17, POLR2CP1, RNA5SP63, FRMD4A, RPL23AP81, CRB2, LOC101928223, ADAM1A, SLC25A5P7, DAPK1, PCNX3, KRT8P28, VENTXP7, PLCG1, ADIPOR1P1, TRSUP-CTA3-1,
MIR4417, AFF2, MIR4679-1, LDLRAD4, RPS6P24, NALF1, TRIM42, KIAA1549L, USP3-AS1, RPS6P21, CDC14BL, DSG2, ISG20, ENC1, PSMD7, ZNF837, ZNF618, FCHO1, LOC101927588, CSGALNACT1, ADAMTS7, HMGN2P30, SESN2, MBNL2, EQTN,
FLJ16171, B3GLCT, HNRNPA1P57, CHN2, KCNK5, TNFAIP3, RPL29P13, ADAMTS9, OVOS2P, BANK1, ARV1, RNA5SP178, NAMPT, BAZ1B, ABCC8, ADH5P4, ANKRD18EP, ENOX1, RPS8P8, SYNJ2BP-COX16, PTMAP5, TRC-GCA9-2, SNX29, OR6F1, HUNK,
CDV3, RPL36AP10, PTPRB, MIR548H4, LINC00908, RNA5SP224, TTYH2, MIR4634, CHIC2, NAE1, MIR7160, GPR176, RAPGEF5, ASAH1, MICB, LOC100129620, RPL21P23, NUFIP1P1, TRI-AAT11-1, CPVL, PPP3CA-DT, SLC9A9, COL11A1, UNC5C, PNPLA7,
PRDM6, EFL1P1, NDRG2, DCC, DNAH5, NAP1L4P3, RNA5SP188, WFDC10B, SMIM19, EIF4BP3, IRF2BPL, RNA5SP158, CEBPB, LOC101928733, FDPSP1, RPL21P80, OGFOD1, SAFB2, RPL15P15, GRM5, RPS17P10, MSANTD2P1, LOC153684, ZFP36L2, LINC00871,
CCDC174, CDH13, FGF5, FERD3L, LINC01549, KCTD12, HMGCR, PTMAP6, SERINC1, RNU1-14P, TWIST1, BCHE, PFDN5, PYCR2, RABEPK, SLC25A24, MAP3K7, PKIB, SYNDIG1, PANK4, KLHL5, RORA, ANGPTL5, RNA5SP489, GTSF1L,
ELL2P2, GAS7, PRR16, RAB9BP1, NMTRV-TAC1-1, DYNC1I2P1, CHCHD3P2, P4HA2, CHMP6, TRQ-CTG1-3, CYRIA, SLC26A4-AS1, RNLS, SFRP5, SPACA1, CTDSPL, APIP, ERCC4, ACTN2, SZT2, ZMAT4, DSTYK, MTND2P7, ZNF652, MIR4778,
NDUFB3P5, SEPHS1P6, ADRA1A, SH3GL3, GPR160, BAG6, PHACTR1, MARK2P11, RPS17P11, SEC14L4, C1GALT1, COL9A1, RPS20P12, ZFAT, ATP5MF-PTCD1, HNRNPA1L3, LINC00592, SATB2-AS1, BSX, OSTF1, SMIM23, SUMO2P4, OXGR1, NAV3, ZNF969P,
KCTD8, LOC100131047, CPM, IFITM8P, TRK-TTT15-1, ADAMTS16, KDM3B, NMS, SLC45A1, MCTP1, PTPRD, ALDH2, ACAN, SH2D3A, PHF5AP6, CELSR2, SORL1, MARK2P12, PCDHA13, EHBP1, LINC00298, FZD10-AS1, NMNAT1P2, GPAM, AQP12B,
IRX2-DT, SCUBE1, PPP1R3D, LINC00466, CDC42EP3, RAPGEF1, FAIM2, PRDM12, UNC50, CBLN1, PTPRD-DT, KIR3DX1, RPL14P2, SMAD1, LINC01023, RGS2-AS1, MIR4431, PHF19, C10orf90, JKAMP, SPEM1, EIF4HP1, MEX3B, RP1, IMPDH1P4,
LOC102724883, SUMO4, MKLN1, GPR26, MYG1, UNC5D, MIR216A, SCN1A, BCAT1, FRMD1, MIR4494, YPEL5, LOC101928135, CRIM1, ROR2, OR5H4P, LINC02694, KCNMB4, LOC101927030, CFAP210, ARHGAP24, RPS15P8, TFDP1P1, IRX3, RELN,
CIBAR1, YTHDF3, MIR548AG1, KAZN, NPY, SEPTIN5, ACP2, MICOS10, OSR1, PRDX4P1, PNPLA4, GALNTL6, WHRN, PCDH18, DDHD1, PCDHA1, RNF40, DMP1, FAM107B, OPCML, ZNF318, CEMIP2, MIR548AD, UGT2B27P, NAT1,
TRPA1, CABCOCO1, PLCZ1, DCP1A, DST, RPS7P5, IRX2, COL14A1, SOCS5, ST13P2, FCRL5, DEFA6, NAALADL2, HIVEP3, POLR2E, OSBPL6, PCBP2P3, OR13G1, TMC3, C8orf76, UFM1, FAM217B, MTND2P21, MIR7702, CCDC7,
FLOT2, TRMT9B, VAT1L, PWRN3, PURPL, ARHGAP15, CYP2R1, LINC00092, CPPED1, SMIM21, CSMD1, LINC01248, RPL21P36, INPP5F, CYYR1, SNORA60, SLC16A9, ZNF827, LSM6, BRINP2, TBC1D16, IL6RP1, SCGB2B2, MIR1246, MIR4791,
MRPS21P2, IGF2BP2, HMGB1P18, RPA2P2, CARD11, THAP12P9, SLC39A11, HS3ST4, CAPZB, EFNA5, THUMPD3, CHD3, OSBPL9P2, BNC2, RFX8, MIR3199-1, OR4L1, CAMK2N1, TNRC6C, KCNE4, RYR3, E2F2, MAFTRR, VASP, LINC00838,
NUBPL, PSMC1P11, MAL2, FKBP1C, MTND4P25, SLC17A3, RPS15AP22, YBX1P1, DPPA5, OGDH, MED12L, GPR12, ATG4C, RNU105C, RPS3AP5, SHANK2, TCP1P2, MEI4, TRAPPC1, ARPC3P5, PRCD, FAM193A, TRAPPC2L, SFTA1P, TCIM,
SLC2A1-DT, PCDH20, HSPD1P22, RAB11FIP1, LINC00536, EIF4A1P1, NID1, OR51L1, LOC101928851, MAP1B, PHYHIPL, LOC284395, SLC25A5P9, CMTM7, UBE2WP1, ZNF804A, HBM, TRC-GCA5-1, ADH5P2, CMYA5, MYL12B, RNA5SP296, ZNF76, ARL15, PSAT1P1,
STEAP4, KCNN3, TPBG, PGAP1, RPL13AP3, CETP, MIR4307, MOXD1, CCN2, POLRMT, LRRN3, CCDC71L, MECOM, MIR4301, CNTN6, C19orf12, WDR82P1, IFT88, GLIPR2, DEFB1, ATG7, TPT1P9, APOOP5, RPL36AP23, HMGB1P21,
OR51E1, PLCXD3, LINC00583, NPM1P47, OTX2, RFPL4AP5, RPL36AP34, TCERG1, ALDH1L1, RPS27AP14, GASK1B, DRICH1, RNF4, RPAP1, FAM53A, LOC283575, COL3A1, PBX2P1, UGT8, MRM1, TNFAIP8, LINC02817, H4C3, RPL36P14, DENND5B,
MIR5011, AOAH, ZNF295-AS1, BCL2, LOC101927414, RPL23P3, PARM1, PRPS1P1, ADCY3, CHST15, IL15, RPSAP56, KCNQ1, MRPL57P6, CFAP299, TBC1D1, ABCA12, ALDH1A2, LINC03122, ADAMTS18, RPL13AP24, PPP1R2C, EPS15P1, MIER3, POLR1F,
LPIN3, EIF4BP1, RNA5SP326, LOC102723436, LINC01250, MIR3974, RBFOX1, TMED2, ESYT2, RNA5SP431, LOC100506457, OR7K1P, RAP1A, TCP1P3, ATP5F1AP4, NMUR2, LOC101927504, POTEKP, VPS37A, MIR148A, RPL22P7, ANXA1, UMAD1, CDH7, MSLN,
PRKAA2, DCUN1D4, SNRPCP2, LOC101927592, RNA5SP30, CARS2, IRX5, MATN1, RPL12P43, PLEKHA7, LOC101928982, HMGN1P22, ABCA13, MORN1, UQCRHP4, CD247, LINC01104, IRAK1BP1, L3HYPDH, MIR1273C, KRABD5, MAPKAPK5P1, SPATA19, SALL3, TCL6,
KLF8P1, ANXA2P3, IRX4-DT, MAML3, LINC03041, ZSWIM7, ZNF19, OSBP2, MPI, RGS1, MTX2, ADARB2, SILC1, STAC, PIRAT1, AFG3L2, SPATA31D1, ACTRT1, TRK-CTT1-2, CWC22, RPL34P25, UBA52P7, FIGN, GAPDHP31, PLCE1,
LRP11, TAB2, STX18-AS1, PTENP1, MYH14, MIR4513, TET2, LRP2, MRPL50P4, RPL13AP7, GRM7, LOC101927379, PCDHA9, MIR4295, TMEM170B, GSTA7P, LRIG3, ZDHHC2, PPP1R2P2, OTP, RNA5SP170, ARL2BPP6, CLIC5, SYNE3, RNA5SP220,
HSPD1P11, LRCH1, ARID5B, GMDS, CAPZA1, RPL7AP40, RNA5SP189, ADGRL3, MYO6, ARHGAP16P, MAN1A2, MIR4310, NCOR1P1, TYRO3, ABCC1, DMRTA1, LINGO2, ST18, AOAH-IT1, RNA5SP349, UGP2, SH3BP4, INSR, TNS3, CPAMD8,
SORCS2, JAKMIP1, FAM161B, CTSC, PSME2P5, MTRF1L, TEX47, LOC102800447, CGAS, PRDM8, CRISPLD1, PM20D1, RPS10P10, TPP2, WASF3, PTPN11, AP1S3, PUS7P1, SMARCA2, VGLL3, COPS7B, DKFZP434J0226, SYNPR, CERS3, SESN3,
THBS4-AS1, CHIT1, CEACAM7, FSIP2, JAM2, LINC01249, DISC1FP1, TSNARE1, MIR802, SLC13A1, RBM24, LAMA3, STRBP, ATP5MC2P2, UNGP1, LILRB4, ASS1P12, AQP9, GS1-24F4.2, TMEM97P2, RPS12P25, RPL23AP39, CXADR, PKD1L1, KDM6B,
NEK4P3, ARID1B, LOC101927676, LINC00963, GNPTAB, DAAM1, IDE, MOSMO, BMP2, NUDT12, RNA5SP181, KCNMA1, SULT1C2, DYNC1H1, MAIP1, SPIC, CDH18, HNRNPA3P8, KCNJ11, SORBS3, FBXO15, LINC01141, LINC01247, OR5B12, EXT2,
CAV2, CHCHD4P2, CYB5AP5, MIR8062, CRIPTOP2, LOC728755, SLIT1, HFE, STMN4, NRXN3, RSL24D1, CALM2P1, GCLM, TFCP2L1, ZPR1, FASLG, OSTC, TRPS1, ARL2BPP1, TMEM116, PCSK6, MTND2P8, LOC101927227, CRIPAK, C10orf143,
ESRRB, DNAJC19P9, STK33, PRR5L, MIR1262, ATRN, CLCN6, DSCAML1, HCG23, ADAM20P3, PUM3, RPL18AP17, OR7H2P, CHCHD2P7, C18orf63, RPL23AP33, VCX, ZNF101P2, LOC102724216, EDEM2, RGS21, LINC01163, SKAP1, KCNQ5, LOC401040,
ATXN2, SEC23IP, TRK-TTT1-1, LAMP5, EBF1, TENM2, TMEM184B, PFDN4, LARGE-AS1, AXDND1, USP6NL, TLR2, FZD1, LINC01080, COQ6, RBBP6P1, GFRA1, DLG5, MIR7154, PRKAG2, PECAM1, IKZF2, LINC01085, ST8SIA6-AS1, CLTC,
MX1, SLCO4C1, RASSF10, RNA5SP109, RDH10, CD180, TGIF2LX, SLC7A2, RPS2P38, SIPA1L2, LOC101930048, FMN2, CIROZ, HNRNPA1P2, ASPG, MIR3166, GNRHR, SIAH3, LOC284930, NR1H3, RNA5SP23, APOB, IMP3P1, PROZ, AMPH,
MIR3924, BRINP1, PGBD3P4, RPS7P4, DIPK2A, IL1RAPL1, PPP4R3B, BST1, STEAP1B, WDR19, RNU7-82P, LOC101927854, ADAR, HNRNPKP5, TSG1, BCAR1, KCNIP4, ITGA9, PARVA, EDIL3, RPS23P5, STMN2, CASC9, RBM48P1, LINC00290,
SFMBT1, CLNK, KCNK12, MIR217, GSTO2, KIAA1549, KIAA1671, PGBD3P3, CCDC196, LOC100996351, PPDPFL, MYRFL, SUCLA2, RNA5SP32, ZBED11, RPL36AP20, ADCY10, PHKA1P1, RAB4A, COG2, RNF175, LINC00645, MIR4465, CPNE8, MIR378C,
RORB, RPL34P26, TUSC7, PDCD6IP, SLC4A1APP2, RPL15P22, NECTIN1, EEF1A1, DNAJC11, PRSS35, SND1, NT5C2, SDAD1P2, SPANXN4, GALNT13, RPS3AP24, MIR4761, GTF3AP4, LINC01019, SUMO2P5, SLC6A3, RNF144A, ADAMTSL3, RPS20P3, CYP4F12,
NCS1, TRI-TAT2-1, VN1R66P, TDRD9, LZTS1, IQCN, SBF2, NACAP9, UBA52P6, MEIS1-AS3, NRBP1, SETP6, MOCOS, TRPM8, NFE2L3, GRIN2B, LMO1, LOC100505798, MACROD2, ODAM, TMEM63C, TMEM182, LINC00971, GPBP1, RPL31P48,
TEKTL1, FAT1, SNRPGP2, UNC79, GCNT1P2, GFRA2, ERAP1, C8orf34, WDR45P1, BUD31, TLE1, MYO18B, CEP162, MAPK4, TES, DHX57, PELO, SP140L, PLEKHG1, CNTNAP2, BRK1P2, IRX6, IGFBP3, SEPHS2P1, UIMC1,
CDH10, BORCS7, COL12A1, ZNF343, FBXO33, PRMT8, RPS26P24, WNK1, DOCK5, PPM1L, TSN, ATG101, TPD52L3, LINC00861, LIPF, SNX31, NUDT7, EXTL3, ASB7, APCDD1L-DT, MRPS18CP3, TTN, NWD2, DGKB, LOC102724168,
LINC01191, RPS8P3, GPC5-AS1, LOC101060019, KCNK2, ATE1, IDO1, MIR190A, CD109, TOGARAM2, LOC284632, LAMB1, RNF186, CACNA2D4, MTFR1, RPL36AP40, PRKN, RPL35P4, SLC8B1, GNAI2P2, PRKG2, TIMM17BP1, OR10AH1P, CGN, TMOD2,
GAPDHP70, ARHGAP17, EVC, PRKAR2B, ZNF286B, MIR8063, NDE1P1, LINC00856, CH25H, CACNA1S, CLCN3P1, ZNF277, PTHLH, CYP1A1, FABP5P10, RPL7AP18, ST6GALNAC3, RPL7AP69, RPL21P44, PROM1, OR51P1P, PTTG1P1, MGC27345, ASTN2, OLFM4,
CACNA1A, CBLN4, STEAP2-AS1, PPP1CB, DAB2, PPP2R5E, FERMT2, CCDC190, HHIP-AS1, PPIAP14, NR3C1, HTR1A, HPGD, UBE2F, CDRT7, RPS6KA2, RAB11AP1, CNTROB, CHST10, RPL21P71, PCM1, CRYBG1, GABPA, SLC25A5P2, HLA-C,
DNAAF1, CACNB2, NIFKP2, LOC101927998, GRB14, ATG5, IZUMO3, SULT1C3, DHRS13, RPLP1, GABRB3, GNG12, KHSRPP1, LINC01500, IGSF11, ZBTB35, ALS2CL, NF1, ZNF518B, STK39, TNXB, SH2B3, CRIPT, DIRC1, KRT8P21,
LOC102724596, DELEC1, RPS3AP44, COL25A1, NHLRC2, RNA5SP236, ADGRL4, NALF1-IT1, ITIH4, RAF1P1, CCL15-CCL14, MKX, CDH19, MSC, SPATS2L, CCDC141, ITM2A, ARHGAP22, NTMT1, XTBD1P3, ITPR1, TBX3, GPR137B, KCNIP2, FOXO3,
DNTTIP2, IL33R, WDSUB1, RPL29P6, PTGS2, FOXK1, TMEM11, PLSCR5, RPL23AP54, SRCIN1, OPA3, NXN, GTSCR1, ERCC6L2-AS1, RPL17P45, MYH4, SYT14, RPL27AP6, RPL32P27, CYP17A1-AS1, RHBDF1P1, UMODL1, ARAP3, SLC6A2, ROBO2,
NAA60, CEACAMP4, PKHD1L1, LMAN1L, PLCB1, GJA1, CAMTA1, EIF4A1P3, PLXNC1, ZFHX4, DNAH7, RPL7AP28, MIR5579, PCCA, ARMC10P1, RPS26P13, ZNF823, IL21R, POC5, KERA, ZNF778, MIR5007, TRIB1, LDB2, ARSJ,
MTHFD2P5, TMCO5A, HMGB1P46, PCDHA10, C3orf70, TRHDE, POU6F2, CYCSP52, CNOT2, ZCCHC8, CLDN12, ST13P15, SORBS2, PES1P2, ZSCAN22, MRPL42P4, ROBO1, DDX18P5, ENSAP2, RPL31P42, UBQLN3, RNA5SP279, SRPK1, CARMIL1, TTC28-AS1,
ADRA1B, KITLG, AKIRIN2, HLX, MIR4756, LHX8, RPL17P25, TMPRSS5, MIR3976HG, PCP4, OR52M2P, CDRT15P1, CMTR2, FAM32EP, BCL2L14, SACS-AS1, ZDHHC19, KRT8P29, DNAJB6, AQP2, SCG3, LINC01235, SRRM1P2, TENM3, LINC02914,
LYRM4, MARVELD3, DYNLL1P7, LHFPL3, LINC00520, ADAMTS14, ZNF280D, RPL26P5, FLJ46284, NAT10, AUTS2, PHF13, TPTE2P5, RNF144B, ENPEP, GOSR2, AKR1B1P6, HS2ST1, PGAM1P13, PEX2, PLXDC2, THBS2, LCE5A, CYCSP29, IFI16,
TRIM60P13, GAPDHP21, GLRX5, PRG1, HSPA13, FAUP1, ABCB11, PAAF1, MIR1469, GRID1-AS1, RSPO3, RPL23AP41, CLIC4P1, FLRT2, C11orf24, MTND1P22, IGLL1, LOC101926901, TTC7A, ZNF706, SYCP2, ALKBH1, SRIP1, TGFBR2, SOHLH2,
OR7A15P, IL12RB2, AKR1B1, NLRP4, CCL20, LINC00898, PCSK5, FTO, ERC1, UBASH3A, LOC101928651, ADAM33, MIR634, FAM216B, SRPX2, KLF12, RNA5SP353, TSPAN14, LINC00473, RNGTT, LOC100506393, CASC15, HERPUD1, ZSWIM5P3, RIPOR2,
CHST12, TLR10, RPS4XP18, RPL36AP2, RPL7P61, GALNS, TRBV26OR9-2, PHLPP1, MIR4464, LINC01266, TATDN1, HULC, RAP1GAP2, MRPS6P4, RNU7-2P, RPL35P8, TRAF1, LOC642484, KRT18P24, SAMSN1-AS1, TRIM29, ANLN, CASZ1, NOVA1, SEC62,
SFRP2, RIDA, MCPH1, CDH4, SERPINA1, AKAP8P1, ABCA10, KIRREL1, LMO4, BRINP3, SLC25A38P1, RPS26P51, DLEU7, CACNA1G, CCKAR, PIBF1, TMEM132E, PCDHA11, TMCO1, RND3, CASC20, UBE3D, LOC101929386, HABP2, PUS7,
MIR3144, TENT5A, LOC284023, SYN3, SPHK2, SACK1A, RPS6P4, MAP1LC3P, TOX2, C8orf48, TET3, TMEM248P1, RPL12P41, MIR297, TRRAP, FLVCR1, TRQ-TTG9-1, MTMR2, STK35, TMTC2, FKBP1AP3, MIR3194, SYT1, PLPPR5, UBL5P1,
CHRM3, LINC00380, SLC39A8, LOC643339, KRT18P51, SPEF2, TRE-CTC4-1, DENND4A, RPL17P33, MAPRE1P2, CFTR, ADAMTS16-DT, MYT1L-AS1, LOC101927339, FRG2EP, KC6, SLC24A2, DMRT2, RASSF4, LINC01550, NPM1P12, CDH26, DTNBP1, MTHFD2P4, LYRM7,
SMAD3, HNRNPA1P53, LOC100996813, GABRA6, CUX2P1, RPL12P4, GALR1, MSNP1, ZNF875, DAB1, FAM181B, BBS2, JMJD7-PLA2G4B, MIR548AG2, TRAF6P1, KCNQ1OT1, CLDN24, GSTA2, MIR4790, MVB12B, LDHAP4, TNFRSF11B, TEAD4, KIAA2012, GDF2,
RAB31, CFAP36, LRRTM1, CD33, SPC24, ENTPD5, CADM2, RANBP3L, SLC26A6, HSPA4, OR9A1P, RPL34P23, LOC101929005, ABHD2, EIF3IP1, PKIA, RPL21P99, FAT3, FUT9, MIR744, PSMA6P4, CYB5R2, SPATA22, ZYG11AP1, DIO2,
SLC30A3, PAICSP4, KLK2, RPL21P50, LRP5, ULK3, MTRR, FLJ31662, PIK3R1, TAF1C, OSBPL9P3, OBI1-AS1, ABHD17B, PCDHA8, TAC1, CXCL13, HLA-DOA, RALYL, ARL4C, NMUR1, LINC01579, THEMIS3P, ZNF385B, ARHGAP44, HSDL1,
INTU, TRIM17, NOS3, STX17, IMPDH1P5, PDSS2, DOCK1, RPL7P30, ZHX1-C8orf76, CADPS, GRHL1, DUOX2, MAP1LC3BP1, SLC6A18, SMIM15-AS1, LOC102724520, OCA2, OTX2P1, PIK3C3, CACNA2D1, TCF7L2, ALX4, PLXNA4, NRAD1, PLCD3,
DLGAP1-AS5, FADS1, JAKMIP3, PRKCE, EI24P4, DNAJC27, FAT1P1, CCBE1, ACBD6, MTHFS, LOC101928694, TAS1R3, FIG4, BNIP3P1, FHIT, MRPS35P3, IL36R, KIF2A, LOC100129534, SAMSN1, ZNF664-FAM101A, NIFKP3, LIPI, OR4U1P, ZNF629,
POLK, SLITRK6, DNAJC1, GALC, SERPINB7, LOC102724598, ZW10, ALLC, CCDC125, DNAJC6, RGL3, LOC101928174, MTND5P21, KRI1, CABS1, RPL23AP76, FLT4, OR7E109P, INTS14, TTC6, TFAMP2, DOT1L, GLRX3, EVC2, RPAP3,
GPR148, KIF21A, RPL7AP23, LINC01600, DHX40, C16orf96, KIF26A, DNAAF4, MRPL50P1, RPL31P57, SEMA3C, LOC101927351, MIMT1, CKAP5, MTND1P8, RNF20, AHCYP5, GCKR, C6, RPL30P9, NPM1P18, RPS6P20, DMD, MTO1, SPOCK3,
ZWINT, SYNPR-AS1, AQP4, LINC01187, HSD17B4, PDCD5P2, AS3MT, GCNT1, RNA5SP459, SEPHS1P7, PROK1, MIR552, ZC3H12D, AP4B1, LOC101929660, TPM1, STAU2-AS1, MSL3B, IL33, SINHCAFP3, LINC00907, LGR5, HNRNPA1P4, MCF2, THAP12P2,
LOC102724710, IQGAP2, HLA-B, RPS11P1, GRIK2, LRFN5, SLC44A3, CPLX3, CACNG4, GRP, MANEA, TMEM181, FBN1, CCDC178, LINC01310, LINC01582, ADAMTS1, LINC02961, PRPF38AP2, RNA5SP94, DOK7, UBA6, H6PD, LINC01108, RPL9P19,
MTMR9, LOC101927518, CYP2C18, LHX1, ZBTB16, ME3, PTBP2, GDPD5, SGCG, LOC102724020, ASPA, CHI3L2, NFKB1, PDE10A, SGCZ, ATAD2, OAT, C9orf85, MARVELD2, EDEM1, DUSP16, ULK4, ANKRD11, MCFD2P1, SEPHS1P2,
RPL21P2, RPL23AP28, RNA5SP73, ENPP7, HMGB3P25, NRXN1, RPL7L1P1, RNY4P22, SLC2A14, CEP128, GABRG1, PCDHA12, PLXNA2, DMGDH, SYT12, ABCA1, RPS20P25, STEAP1, KLF7, KCNJ1, DOK5, CNKSR3, SEC11C, C19orf47, ANP32BP3,
PRR27, DGKG, RPS26P35, MAF, PREX1, KRT18P50, SNHG11, SLC41A2, DDX18, NTM, CST9, CSK, LHFPL4, RNA5SP255, CCN3, CIPC, XTBD1P1, RPS2P21, SIGLECL1, MIR6072, JAZF1, NIBAN2, ILDR2, LINC01152, MRC2,
LINC00332, BRAP, SUCLA2P2, ACCS, MMP8, PDE3A, RPL7AP57, RPL19P15, RPL7AP61, PEX5L, RPSAP53, UBE2E1, EVX2, PWRN2, CD93, DUSP13B, MRPL11P3, RNPS1P1, RPL36AP21, UBA52P4, CEP164, NPBWR1, UST, MIR548H3, SPINDOC,
MIR4432, CERT1, PRPF19P1, NR1D1, TBX2, CDCA7, CTB-78F1.2, CCDC39, LOC90768, TECRP2, ARIH2P1, MIR3201, RNF24, RPL21P55, IK, ADCY1, LOC101928007, CYCSP17, MIR548A1, NCK2, KIF26B, ALPK2, CAP2, KIFBP, PTPRG-AS1,
MIR8081, LRIT3, PML, RPS14P9, GAPDHP36, RNU6-72P, ZNF227, MMRN1, MIR4277, CDC7, LOC101928627, TRF-GAA12-1, ERGIC1, RP1L1, CDK14, POC1B-GALNT4, MIR4671, LINC01699, CCDC149, CYP24A1, PTP4A1P3, SNORD56B, AADACL4, MRPL2P1, IGSF5,
MYO16, HNRNPR, WNT3, LOC101929577, RPL18P8, HSP90AA2P, HIVEP1, CEMIP, KCTD16, DIS3, RPL36AP45, CDKN2AIP, TGM3, RNF157, LINC00474, CHRNB3, LDHAP3, CTC1, GPR78, RPL7P45, FAT4, PCDHA2, TRE-CTC12-1, KRT18P15, THBS4,
SNTN, RAB38, PSAT1P3, BORCS7-ASMT, UTRN, MN1, SLC7A1, SOSTDC1, LOC101927026, CD82, HEXIM2, SPAG16, LMCD1-AS1, CCDC34P1, PCNX1, RPL30P10, RPS3AP9, COMT, SPRY2, SPATA8, ZNF638, FES, AP4B1-AS1, RBMXP1, GNA15,
BFSP2-AS1, MIR561, AFAP1L1, TRAM2, RND1, SLC4A1, UBXN2B, CXCR2, FTLP3, MTND4P7, RPL17P12, C2CD4B, SAMD4A, SHC3, RASGRP1, ZNF350-AS1, OVCH2, LINC01526, MTND5P8, USP2-AS1, LINC00681, DCHS2, SASH1, SLC16A14P1, LNPK,
NR1H4, MIR548AE1, LOC101927025, KCNV1, LRRTM4, NDN, TM9SF2, C1QTNF7, MIR6841, SMARCE1P2, NXPH1, FLJ32255, OR9A3P, CFAP144, CNGB3, TUBB4BP7, ACTR3, LINC00353, EIF2AP4, ATOX1, LINC01258, ARHGEF28, HTR3B, MIR3683, TMEM266,
RPL7AP56, ZNF326, NAA25, NOAZFP, CPE, CTNNA1, RNA5SP173, RNU4ATAC2P, LINC00457, NPM1P22, RNU7-65P, SEMA5A, CICP17, PTPN14, SAMD12-AS1, DSC2, GYPA, LOC101929710, LAMP5-AS1, ZNF385D, LOC253573, ULBP2, ACTBL2, OR7C2, SNHG16,
LETR1, YBX1P3, FPR3, TDRD15, MAN1A1, APOH, SOX6, PDZD9, PRLR, UBE2E2, SGMS1, TNFSF11, MIR3668, EHBP1L1, DNER, RPS28P7, RPS25P4, MIR3910-2, SSTR1, PLCL1, JKAMPP1, PCDHAC1, NEDD8-MDP1, RNA5SP87, NOX3,
LOC643201, HSPA9P2, RFLNA, TBC1D4, ZNF516, AVEN, PNPLA1, IFT43, RPL12P37, MIR1261, RNA5SP287, RBM12B, CCDC68, RUNX2, NSG2, CTNND2, TLNRD1, CTNNA3, OR52K1, SLITRK3, MMP16, SOWAHB, LRGUK, DCAF8L1, SGCD,
SGO1-AS1, TFAP2A, LOC157273, WWC1, DSPP, BTD, MOB3B, TACSTD2, MRPS35P1, CLEC3A, RPL5P22, C1D, MROH5, RPL6P16, MSC-AS1, PLCH1, GABRG3, FECHP1, CLDN22, GRPEL2P1, POGK, NPR3, MIR3920, RPLP1P10, ANKRD2,
NMTRL-TAA2-1, MIR100HG, DSCAM, EGFLAM, NEDD1, D21S2088E, SELENOP, CACNG5, SREK1, THRB, CXCL16, NAB1, SCAMP2, CBX1P3, FTO-IT1, MAGEC2, PCDHA4, PWRN1, STS, CDYL, EFHB, SI, LACTB, RPL26P26, DNAAF4-CCPG1,
WNT9B, WFDC1, RPL18AP6, SATB2, LAMA5, PAICSP3, TIAM1, HNRNPA1P47, METTL5, MIR3908, RPL21P17, NCOR1P3, SEZ6, RPL9P21, SPTBN5, LOC101928230, SYNJ2BP, HSPA8P16, MAST4, CLMN, KIF11, ZFC3H1, MYOF, RBBP4P6, TRIM22,
TDRD6, CST9L, PAQR7, KALRN, ISCA1P1, MDH1, RPL27AP8, FTLP15, MIR3169, SLC38A6, GYG1P2, HOXC13-AS, RNA5SP356, RFPL4AP7, ELF2P4, LINC00895, MIR6741, DNAH8, LINC00923, FAAP100, RAC1P4, STOX1, ELP3, CALU, VDR,
LOC101927183, LINC00644, NFATC1, ATP10B, AGT, LINC00709, TIAM2, PAX3, RPS26P6, DDI1, LRATD2, PITX2, PGR, FRMD6, TMEM114, EXOC4, RNA5SP348, RPS6P15, OR7E31P, GLI2, CBY2, SHISA9, ZHX1, LOC101929163, MKKS,
CTAGE13P, GPATCH2L, BORCS5, RNF8, PA2G4P2, SLC22A23, SMCP, EPB41L3, PCDH7, AHCYP3, RPL23AP44, TNS1, LINC02208, RNY4P21, WWOX, ADAMTSL1, EIF3LP1, OFCC1, MB21D2, TRAPPC9, SACS, MAGI1, SIK3, LINC01239, CREB5,
CAMK4, PIK3CG, OR8D2, COL21A1, NIPBL, RPL36AP35, KLHL32, MYBPC1, APOL4, ANO3, KRT18P41, LUM, PPIAP33, SNORD13, RSL24D1P2, XRN2, SLC25A6P5, LRRC4C, AFF3, BTF3L4P3, VTCN1, BCL7C, RPL7P59, NANOG, MPPED1,
GAREM1, RPS19P6, ZSCAN32, CYP17A1, EYA4, MGA, CYB5B, SEC11B, EPHB1, HNRNPA1P74, RPS26P7, FBXO10, ADRB1, USP2, RPL36AP1, UQCRC2, ADAM5, SEMA5B, HHIP, MIR7977, MRPS36P2, CACNA1E, SHISA5, RNU7-51P, MATCAP2,
S100A10, GOLGA8S, RPL5P7, PLA2G4A, MIR548AV, SDHAP3, MAPKAPK2, DPP10, RPL21P62, EMILIN2, GPHN, RPS20P23, TRY-GTA12-1, RIN3, LZTR1, SLEAR, TNR, IGFBP7-AS1, DISP3, HECTD4, CADM1, FAM194C, CASC16, MBTPS1, MYH6,
SEPTIN2P1, KCTD18, GIMD1, SUGP1, FREM1, LNX1-AS2, GLRX, RRM2B, DDX60L, WDPCP, OSBPL9P1, MIR6806, LSM14B, DUSP4, CBLN2, LEP, TTI2, SEC16B, OLIG3, PLPPR1, FRMD6-AS2, TRQ-TTG4-1, TEAD1, SIRT1, RPTOR,
BMAL1, LOC101929680, MTND2P31, ELAVL3, STK32B, RPSAP48, RNU6-1, F5, MGMT, LINC02716, EHHADH-AS1, SCG5, EZH2P1, ABRA, FBXO5, RPL21P64, FMNL2, RPS27P11, CTCFL, PSMG4, CFAP65, UBR3, ZNF184, CCDC169-SOHLH2, ZNF274,
RPS3AP46, NRG3, C4BPA, BMPER, VKORC1P1, CISTR, RPH3AL, ARHGEF10L, RNA5SP271, CYP19A1, FTLP9, IVL, CUBN, CHD9, PPP2R2A, NPIPA5, RAB6B, SETD5, EI24P1, FHL2, RPSAP23, ALK, LOC101927661, MIR548AJ1, OXR1,
MINAR1, KLHL29, RAMP1, VDAC1P12, SLCO3A1

Gene set: Blood Pressure
